Organism: Homo sapiens
Source: Enrichr library PFOCR Pathways 2023
Set type: genes read from a pathway figure of a published paper
Resource: https://pfocr.wikipathways.org/

Genes (11):
- ACTB (actin beta)
- GDF1 (growth differentiation factor 1)
- GDF10 (growth differentiation factor 10)
- GDF11 (growth differentiation factor 11)
- GDF3 (growth differentiation factor 3)
- SMAD2 (SMAD family member 2)
- SMAD3 (SMAD family member 3)
- SMAD4 (SMAD family member 4)
- TGFB1 (transforming growth factor beta 1)
- TGFB2 (transforming growth factor beta 2)
- TGFB3 (transforming growth factor beta 3)

Gene list: PMC7643807 F1a
Study: PMC7643807
